# vesicle docking activity

Organism: Gallus gallus
Source: Gene Ontology annotations
Aspect: molecular function
Evidence codes: IEA electronic annotation

The binding activity of a protein that directly mediates the stable attachment of a transport vesicle to a target membrane, bringing the two membranes into close apposition.

Genes annotated directly (2):
- TPRG1L (tumor protein p63 regulated 1-like): enables, IEA
- YKT6 (YKT6 v-SNARE homolog (S. cerevisiae)): enables, IEA

Identifier: GO:0160321
Parent terms: is a membrane-membrane adaptor activity
